linoleic
Homo sapiens, Harmonizome dataset GeneRIF Biological Term Annotations

Set type: biological term
Association: gene-biological term associations from literature-supported statements describing functions of genes
Measurement: association by literature curation

Genes (33):
ALOX15 OLR1 FFAR3 ATP5F1A GJB2 CFTR FFAR2 GAB1 PECAM1 ESR1 RBP4 TNF SERPINE1 SREBF1 TP53 SCD PTGS2 ABCG1 CDKN1A NR1H3 FADS1 ALOX5AP PRKCD FASN PIK3CA
MAPK3 AKT1 PON1 SMAD4 FFAR1 MTOR ABCA1 MAPK1
